# positive regulation of cell-cell adhesion mediated by cadherin

Organism: Macaca mulatta
Source: Gene Ontology annotations
Aspect: biological process
Evidence codes: IEA electronic annotation

Any process that activates or increases the frequency, rate or extent of cell-cell adhesion mediated by cadherin.

Genes annotated directly: involved in, IEA (4):
SMAD7, DENND6A, ADAM19, PTPRU

Identifier: GO:2000049
Parent terms: is a positive regulation of cell-cell adhesion; is a regulation of cell-cell adhesion mediated by cadherin
Regulates: positively regulates cell-cell adhesion mediated by cadherin
